Gene set: TG(15:0/20:2n6/20:4(5Z,8Z,11Z,14Z))
Species: Homo sapiens
Database: Harmonizome dataset HMDB Metabolites of Enzymes
Link: http://www.hmdb.ca/metabolites/HMDB43471
Set type: metabolite
Association: protein-metabolite associations by manual literature curation
Measurement: association by literature curation

Genes (34):
- APOA1 (apolipoprotein A1)
- APOA4 (apolipoprotein A4)
- APOA5 (apolipoprotein A5)
- APOB (apolipoprotein B)
- APOC3 (apolipoprotein C3)
- APOE (apolipoprotein E)
- CD36 (CD36 molecule (CD36 blood group))
- CEL (carboxyl ester lipase)
- CES1 (carboxylesterase 1)
- CETP (cholesteryl ester transfer protein)
- CPT1A (carnitine palmitoyltransferase 1A)
- CPT1B (carnitine palmitoyltransferase 1B)
- CPT2 (carnitine palmitoyltransferase 2)
- DGAT1 (diacylglycerol O-acyltransferase 1)
- DGAT2 (diacylglycerol O-acyltransferase 2)
- LIPA (lipase A, lysosomal acid type)
- LIPC (lipase C, hepatic type)
- LIPE (lipase E, hormone sensitive type)
- LIPF (lipase F, gastric type)
- LIPG (lipase G, endothelial type)
- LPL (lipoprotein lipase)
- MGLL (monoglyceride lipase)
- MOGAT1 (monoacylglycerol O-acyltransferase 1)
- MOGAT2 (monoacylglycerol O-acyltransferase 2)
- MOGAT3 (monoacylglycerol O-acyltransferase 3)
- MTTP (microsomal triglyceride transfer protein)
- P4HB (prolyl 4-hydroxylase subunit beta)
- PLB1 (phospholipase B1)
- PNLIP (pancreatic lipase)
- PNLIPRP1 (pancreatic lipase related protein 1)
- PNLIPRP2 (pancreatic lipase related protein 2 (gene/pseudogene))
- PNPLA3 (patatin like domain 3, 1-acylglycerol-3-phosphate O-acyltransferase)
- PNPLA4 (patatin like domain 4, phospholipase and triacylglycerol lipase)
- SLC27A1 (solute carrier family 27 member 1)
